soluble NSF attachment protein activity
Homo sapiens, Gene Ontology annotations

Binding to both N-ethylmaleimide-sensitive fusion protein (NSF) and a cis-SNARE complex (i.e. a SNARE complex in which all proteins are associated with the same membrane) and increasing the ATPase activity of NSF, thereby allowing ATP hydrolysis by NSF to disassemble the cis-SNARE complex.

Identifier: GO:0005483
Synonyms: SNAP
Parent terms: is a protein-macromolecule adaptor activity
Aspect: molecular function
Evidence codes: IBA biological aspect of ancestor

Genes annotated directly (3):
- NAPA (NSF attachment protein alpha): enables, IBA
- NAPB (NSF attachment protein beta): enables, IBA
- NAPG (NSF attachment protein gamma): enables, IBA
